Organism: Caenorhabditis elegans
Source: TF2DNA, genes with a predicted binding site upstream (part 3 of 5)

Predicted targets, continued:
Y6E2A.7, C18B2.5, cdl-1, Y39F10C.1, K06H6.1, srxa-15, agr-1, sec-23, pir-1, fbxa-101, math-50, Y42G9A.3, parg-2, nte-2, Y22D7AL.1, atg-2, zhp-3, T02D1.8, sna-2, Y82E9BL.19, clec-57, cyp-13A3, myo-2, pap-3, rps-16,
R09E10.13, C14E2.4, W06G6.20, R12B2.6, W02H5.1, sdz-23, Y116A8C.1, bcs-1, R10H10.3, des-2, ada-2, Y69A2AR.32, pgm-2, Y39F10A.2, R10E12.2, Y46C8AL.11, fbxb-119, K03H1.11, ant-1.3, F42H10.2, unc-104, ZK994.1, B0478.3, Y42A5A.3, kqt-3,
Y106G6G.2, C04A2.15, F54A3.6, cutl-7, C46H11.10, F47D12.6, math-43, C06A5.10, F33A8.7, F55C10.5, best-16, cgef-1, mmaa-1, Y32B12A.4, nep-22, lact-1, M04D5.3, lido-3, gtf-2F2, drap-1, gpa-15, F07B7.2, W05E10.2, sup-18, Y34D9A.7,
dnj-26, C13B9.2, nol-10, srd-45, Y71G12B.17, srbc-16, acp-6, F53E4.1, tag-234, F14H3.5, tost-1, srh-293, fbxa-159, F26A1.14, ife-4, srh-61, oac-55, ZK353.5, ZK546.3, Y37H2A.1, W10G11.2, srab-4, tag-72, dock-11, alx-1,
C36B7.2, glam-3, srg-34, ins-1, Y59H11AM.4, ssp-32, nsph-3.2, fubl-1, T09F5.20, fipr-3, T02H6.11, npr-38, fbxb-33, unc-7, qdpr-1, F44G4.5, C16C8.7, moe-3, F56B3.3, nssp-58, nduf-6, T25D1.3, Y73C8C.12, ckr-1, str-37,
F28H6.8, F15D3.4, ceh-54, R10F2.6, T22B7.4, gyf-1, Y55F3AM.21, Y54E5A.8, glt-4, F15G9.5, pdi-1, pqn-11, mms-19, srj-14, lipl-8, F02E9.1, F57B10.8, nssp-3, bre-2, M03F8.7, trm-1, hphd-1, clec-99, C15B12.1, C06E2.5,
Y45F10D.14, nhr-143, tbg-1, wdr-20, sre-27, npr-24, C17D12.9, brc-1, Y75B8A.34, Y43F8C.13, cpg-4, lim-9, dnc-4, Y50D4A.3, cpsf-4, cyp-33C12, tub-1, F54D12.2, rbm-39, D1079.1, R11F4.3, gcy-18, abu-7, T27E9.2, C39D10.11,
eif-2Bepsilon, F10C1.8, cyp-33D1, nhr-14, T17H7.7, sup-37, mrps-27, lron-10, F20D6.9, adm-4, Y14H12B.1, cyp-34A8, cat-6, fum-1, Y54E2A.5, cdc-26, gbas-1, C44C10.10, gtnt-51, C49C3.7, hda-3, K09H9.8, unc-40, kin-4, gid-2,
fbxa-30, Y9C9A.5, Y18H1A.11, ads-1, Y37E11AL.5, lpd-2, top-1, C36C5.14, R13D11.1, Y55B1AL.1, fkb-3, F54B3.2, Y73C8C.8, nhr-45, unc-119, dct-11, Y105E8B.6, B0310.2, Y69A2AR.23, CC8.2, Y53G8AL.4, vnut-1, eif-2Balpha, mrp-3, C07G1.6,
C17F4.3, F45H10.2, srx-90, Y39B6A.7, 21ur-4153, F53G2.1, bmk-1, K05C4.9, Y80D3A.16, C01A2.6, lgx-1, ZC308.4, F11C1.7, F43G9.8, C09F12.2, fipr-25, nhr-6, mcat-1, ppk-3, H12D21.9, srbc-34, fndc-1, zfp-1, elf-1, R102.11,
21ur-15639, vab-2, dhhc-12, T01G1.2, R06B10.1, F38H4.16, str-87, grp-1, C55B7.10, C50H11.13, Y55F3AR.2, F44B9.9, F48B9.3, Y43F8C.16, pat-6, C07D8.6, rps-21, rpn-3, hpo-32, F28F8.7, R05D7.7, C30G4.4, T01B7.13, ZC395.5, aakb-1,
pqn-18, C47D12.5, nhr-90, fbxc-49, Y54G2A.16, Y57A10A.14, unc-55, B0250.7, C18E3.1, npp-18, viln-1, ZC190.2, ntp-1, pho-9, C33F10.11, C18H9.5, Y92H12BL.5, nep-15, F21H7.5, F58F12.3, nhr-52, B0495.5, R05G6.1, str-27, tbb-2,
ZK792.5, inx-11, mks-6, sqd-1, rpoa-2, coa-6, tmed-3, mtl-2, rsu-1, C53B7.6, srw-98, clu-1, clec-84, spdl-1, mrpl-11, arrd-13, stt-3, acd-2, ser-4, rha-1, F10G7.10, nhr-55, C52D10.1, F52G2.3, R119.5,
efk-1, T10H4.13, spat-2, dhs-26, set-24, grl-22, sre-30, F28A10.1, D2024.10, F18E3.10, F40C5.2, ZK721.4, rga-6, srx-17, Y53F4B.51, msp-32, srw-54, F57C2.5, K09D9.1, B0024.18, srw-95, EEED8.18, C06C3.9, C24A11.5, F56B6.6,
lips-16, F01G10.6, gtsf-1, srt-53, eaf-1, srz-47, spe-18, chmp-7, cror-1, ZC190.6, acy-1, R07B1.7, idha-1, tbx-38, F29F11.20, srh-265, T23E7.6, F42A9.9, D1005.5, C50F4.12, clp-9, C34E10.9, cav-2, T04B8.5, stdh-3,
tofu-7, nhr-263, ify-1, B0238.15, W08D2.11, B0222.1, T14E8.2, M70.3, rpn-12, C10C5.3, Y65B4A.9, bcc-1, gtnt-19, Y62F5A.9, C13C4.7, C14B1.7, T03F1.12, scc-3, T27E4.7, prdx-6, F16H6.3, F20A1.6, 21ur-10109, nhr-101, gcp-2.2,
F54H12.7, simr-1, D1054.1, F15D4.5, psd-1, C26B9.1, unc-52, mpz-3, K08C9.7, ippk-1, F40F8.11, srw-69, spp-9, rbc-1, pbs-6, ZK1307.7, pnn-1, R74.7, Y55F3AM.5, C43H6.6, K12B6.6, fbxa-224, athp-1, tasp-1, srt-13,
grl-17, fipr-14, Y14H12A.2, eea-1, T04G9.6, F36H12.4, C07G3.10, lis-1, T28F3.5, F26H11.8, rsp-4, ZK262.2, zip-2, nduv-2, sre-48, Y75B8A.23, F13H6.4, str-136, R10E8.3, Y22D7AL.16, nceh-1, adbp-2, rab-5, srb-19, lin-23,
D1054.18, T04A11.4, F30A10.11, C03B8.2, jmjd-3.1, gfat-2, ubc-6, glr-8, T21C9.9, Y75B8A.39, egc-2, arrd-7, C39B5.6, ZK643.2, H08J19.1, taf-1, slc-25A21, rbm-5, srz-105, Y82E9BR.22, rev-1, ZK616.1, dlc-6, F49D11.6, ndx-6,
ocr-2, fbxa-169, tsen-54, Y39H10A.4, gpa-11, T27F7.12, sas-5, bath-23, C04H5.7, zip-9, M01G12.7, gad-2, mpk-2, ins-4, F02D8.1, daf-1, abts-3, K06H7.8, ZK856.11, srw-101, kin-26, zig-8, F34H10.3, pqn-26, dbd-4,
C15H11.1, F43H9.3, T19C3.6, F21C10.13, C47A4.3, lury-1, sri-66, fzo-1, Y47D7A.13, F55C9.5, F08B12.4, dmsr-8, ace-3, bir-1, R144.10, W08F4.10, rga-2, Y87G2A.19, B0336.12, T15B12.1, ufd-1, F54D12.4, ttll-9, C17A2.7, C36C5.12,
C33A12.19, gsp-3, dpf-6, chn-1, gst-29, pqn-92, R09E12.9, T28C6.11, ugt-54, F30F8.9, C18G1.9, gmd-2, Y14H12A.1, tmem-138, C33D9.6, clk-1, F10D11.2, C15C8.8, selt-1.2, srsx-29, hsf-1, fbxl-3, R13A5.11, C14B9.10, F09A5.3,
C47E12.13, aat-8, oac-46, C40A11.7, rabr-3, F55G11.1, T04C10.3, M01G12.14, T05C1.5, T04D3.8, tbx-8, srh-231, F33G12.7, clec-161, F59D12.3, dss-1, ZK688.7, T07A5.1, nhr-12, T06E8.2, usp-50, sipa-1, T04B2.3, F17C8.6, bath-21,
hcp-1, C35C5.8, F11D5.7, mks-1, B0034.1, rps-27, ttbk-2.2, srz-11, srdh-1, Y37A1A.4, npr-32, K12H4.3, F36H12.15, irld-15, W09D6.5, chil-9, nhr-26, nas-15, axl-1, T23F4.5, T19C3.3, T22G5.1, tmem-39, C46C11.3, tkr-1,
C25H3.7, ule-1, srsx-11, stip-1, msp-142, feh-1, R07B7.10, lurp-3, cyp-34A1, F15E6.9, str-16, M03A1.3, sre-45, irld-6, grl-27, C26C6.9, K03A11.5, set-22, algn-14, C17C3.1, C47A4.5, ZC190.8, Y68A4A.13, C11G10.1, C55A1.9,
C09D4.3, W04A8.6, spp-23, F15A4.2, gfm-1, ceh-60, srbc-10, F58F9.8, F41D3.8, srbc-2, rfl-1, Y57G11C.1131, stn-2, ubxn-3, R151.1, far-6, talp-3, fbxa-48, nhr-156, Y67H2A.7, nduf-9, srsx-1, C18H9.6, pes-9, K08E4.8,
K08H10.6, gipc-2, Y65B4BL.6, pkc-1, skat-1, srt-42, C09H10.9, grl-21, ncx-9, pei-2, srab-10, sms-1, cth-2, T24E12.11, srt-49, Y58A7A.2, F33E11.3, clec-145, T22E5.6, C11H1.9, B0302.5, W03F9.1, ctsa-3.2, bed-2, T27A3.8,
W03F9.2, C18A3.10, lgc-36, C10G11.10, C14A4.12, dif-1, F33A8.4, lec-9, F07E5.5, jip-1, R160.10, abf-2, F58G1.9, F52F12.9, try-4, srw-67, comt-2, C08G9.2, pals-30, K10C9.9, sqv-6, T28C6.10, F58H1.7, T04G9.4, F53B6.5,
sre-21, T16G12.9, B0563.18, fubl-3, F47B3.1, T21B10.3, nep-10, T02G5.7, srd-2, T24B8.4, M6.11, Y79H2A.12, C31B8.1, mzt-1, ubc-26, nhr-115, F07B10.4, C29F5.5, fbxb-18, Y61B8A.6, fhip-1, cal-7, nop-1, ZK287.9, F58D5.7,
frpr-4, fbxa-223, ostf-4, nssp-56, C17B7.5, F54C1.8, F49C5.10, mtcu-2, nspg-1, C07A4.2, dvc-1, srg-27, K07E8.7, tyr-3, K07A1.15, ZK945.6, suex-2, copd-1, rme-8, C50F4.9, ppm-1.G, srz-91, str-63, F17C8.7, sri-73,
C01B10.7, srab-6, W10C8.4, W06G6.21, sra-3, ets-8, got-2.1, srt-12, str-217, clec-76, C36B7.4, fdx-2, W05H5.2, npp-12, Y51A2D.18, sos-1, srz-20, R193.2, AH10.3, svh-1, ztf-17, C14C6.5, crn-1, F01D4.5, srw-107,
ppk-2, try-3, cus-2, F26F4.12, Y27F2A.6, Y32G9A.13, clec-256, Y46D2A.3, ddl-3, atf-6, F55F8.8, F16H6.10, slc-46A, magu-2, clec-35, pqn-84, acsd-1, tftc-1, pole-1, kel-1, srh-234, R05G9.5, Y71H2AM.6, M02F4.2, fis-1,
pis-1, cox-6C, wars-1, acc-4, ZC518.4, bbs-8, lron-15, F55B12.10, srt-31, C14C11.7, mtx-2, uggt-1, gls-1, Y54G2A.19, srbc-79, C39D10.8, T08B2.12, srz-4, M02E1.1, lpr-5, srlf-35, K10G4.5, H32C10.1, sre-4, C49F5.5,
icd-1, F40G12.2, F23B12.4, nmur-2, tcer-1, C48B4.8, Y55F3C.10, zmp-4, F38A1.15, tag-120, srh-139, hira-1, H04M03.11, unc-129, W04G5.8, C39B5.14, dod-20, F47B7.3, str-103, F22E5.2, T23G11.10, T20F7.3, cfh-1, ceh-2, frh-1,
nlp-35, ugt-15, sri-51, ppm-1.D, otpl-2, pink-1, F37A4.2, C26G2.2, mrpl-53, T08D10.3, C55C3.1, his-24, ubr-1, F33D11.2, srh-68, ule-3, F38B6.3, nssp-83, F52A8.3, C09D4.9, camt-1, acs-13, F26B1.5, F10G2.1, F56C9.6,
F36F2.1, nspa-8, Y64G10A.1, srt-26, K03A1.4, H04M03.3, rdy-2, srh-269, C15H9.3, rbg-2, F48C1.8, sacm-1L, F55G1.15, skr-21, bud-31, ZK757.1, anmt-2, tpk-1, rps-8, ZK105.3, T22B2.2, T26E3.6, fbxa-153, C01G6.4, K11C4.1,
C28D4.10, srw-71, fbxa-142, gly-1, pptr-2, srw-129, F49C12.11, K06G5.3, F54C1.6, srd-12, T15H9.5, K08D8.7, T24A6.17, rpi-2, str-229, polg-1, bris-1, che-11, W04G5.3, ubc-12, ani-1, C01G10.6, npp-11, gmeb-2, laf-1,
nhr-215, T26C11.4, F31B12.4, srw-12, ipla-1, C23F12.4, F52C6.3, unc-75, Y73F8A.23, F36D4.1, T07A9.12, zgpa-1, Y53F4B.10, F11F1.8, igeg-1, T04A8.7, arrd-8, rbm-25, cat-4, rnp-2, F14F8.14, ZK105.8, F40H6.6, T05C1.1, bah-1,
srh-186, spp-30, endu-1, csn-6, snt-2, C09G5.13, C46G7.5, C14C11.4, slc-28.1, K07A1.13, ZK84.5, str-245, F49C5.5, Y62H9A.13, srbc-42, clec-226, spp-11, osm-3, mrpl-20, djr-1.2, frm-5.2, F15B9.10, C49A9.4, F31F4.17, T13H5.1,
C16C8.11, C06A5.8, oac-3, C49G7.1, F38C2.1, str-171, vha-7, K08D8.11, exp-2, asah-2, spe-51, dpy-3, F56D6.9, C17E7.9, Y6G8.6, slc-25A10, hil-1, C33B4.5, C49H3.3, C07A9.12, fut-2, sor-1, M04D8.5, gplb-1, nssp-85,
cyp-13B2, F55C5.10, T27F6.1, srab-26, jbts-14, srz-5, T03F1.6, nac-1, fbxa-56, madf-3, Y57G11C.41, dnj-11, C18D4.6, fbxa-137, timp-1, str-18, T24E12.10, T19D7.5, sms-2, srd-47, itsn-1, cutl-2, F53F4.11, Y39G10AR.15, T02G6.3,
nhr-9, T05E12.6, coq-8, Y97E10AR.1, F27D9.12, Y9C9A.8, Y43F8C.9, mrps-9, F46F11.7, K11G12.6, F08G2.8, klc-2, dmsr-4, cyp-32B1, Y48E1C.4, jmjd-4, F55B11.4, B0280.9, F57B9.3, bath-30, gldi-7, Y37E3.17, gtl-1, lid-1, amx-3,
C45E1.5, rpb-5, fbxb-82, srx-89, Y82E9BL.18, B0379.6, T26E3.5, gcn-1, oxa-1, best-26, cogc-6, Y48G1C.11, ttr-53, T28F4.4, lgc-20, nhr-188, irld-48, nhr-168, F32A7.8, D1081.11, C35E7.3, vha-13, rtkn-1, kin-3, clc-2,
C40H1.9, C53A5.11, dpm-3, cdd-2, spe-43, F52B5.7, Y17G7B.21, srw-56, gpa-4, ctsa-1.1, cey-1, F25E5.2, Y111B2A.2, C26D10.7, Y57A10A.29, T11F8.1, Y51F10.3, Y17D7B.2, F09C6.13, pph-4.2, W08F4.1, cdka-1, del-9, C29E4.15, col-56,
rga-4, col-169, F54E12.2, osm-9, snpc-3.2, C01G5.5, fbxa-1, ulp-1, oaz-1, C54E4.4, M57.2, cyp-13A6, Y71G12B.22, pals-1, C34B2.11, Y66C5A.2, rsp-1, ubc-17, srd-17, sru-45, B0286.1, T20D4.17, F13H8.12, btb-1, Y71H2AM.25,
H03G16.5, F59B2.3, Y67D8B.1, Y48G1BM.6, shl-1, clec-85, acs-23, cepr-104.2, ZK177.11, eakr-1, slc-17.1, Y27F2A.11, ceh-18, prx-3, gldi-6, mam-7, Y45G12C.11, sri-25, ssp-34, K09E9.4, sre-49, aakg-5, ccep-97, fbxb-50, F23B12.1,
rgs-4, lips-11, F43E2.9, C28C12.11, spp-1, K02E7.7, str-45, sec-12, col-73, srbc-78, pnp-1, C04E12.5, cnnm-4, F21C3.6, hnd-1, flp-2, nlp-33, T28B11.1, gtnt-45, taf-8, unc-73, C49A9.10, dbt-1, ZK380.5, W07E11.1,
Y38H6C.24, F35C8.8, cyp-35D1, T14G8.2, C50F2.1, znf-236, H23N18.5, nspg-7.1, msra-1, R02F11.2, F02H6.7, C54F6.16, ZK112.5, Y41D4B.15, rnh-1.0, rps-23, nhr-257, rcq-5, K06B4.15, tag-52, tsp-14, spig-4, C02B10.3, W03C9.5, spig-17,
T01G6.10, nhr-34, Y67A10A.7, F42C5.9, gpc-1, inos-1, mrpl-21, gtnt-57, T06C12.14, sel-5, dnj-19, R144.13, alh-7, cst-1, lmd-4, rpl-15, elac-2, nhr-270, mtpn-1, oac-4, clec-55, C27D6.11, C05D9.9, lgc-13, pmp-1,
ckr-2, scrm-6, dot-1.4, pdtf-1, C46H11.3, C47F8.7, ifo-1, ckc-1, riok-2, T05F1.4, glb-33, F30H5.5, Y47H9C.8, lelo-3, C52E4.7, F57G9.7, ftt-2, exo-3, C06B8.2, pcp-2, W07G4.8, K04A8.2, F49C5.11, nhx-2, F39E9.14,
odr-1, C01B10.3, F58E6.4, vps-32.2, R12C12.4, C34B2.9, ttm-1, T20D4.19, math-22, vps-2, str-89, srt-14, W06G6.12, Y69A2AR.25, nhr-47, C18A11.3, C07A9.13, nrd-1, T17A3.12, ddn-1, riok-1, cogc-8, F26A3.5, C41A3.2, F33D4.4,
C38H2.2, unc-96, gtnt-24, tomm-22, dhrs-4, Y45F10B.12, hcf-1, ribo-1, Y46H3D.1, mrps-10, ZK849.6, K10B4.3, F09C8.2, npax-4, F19G12.4, T19D12.6, F56A4.3, ttr-40, T07E3.2, nasp-2, taf-7.2, R09E10.5, Y113G7A.14, cpna-5, str-209,
clec-224, twk-43, C28D4.5, vha-17, gpa-1, Y37D8A.6, irld-62, R53.4, Y50D7A.8, F32B6.4, F53F10.1, cki-2, W04G3.5, acr-7, hsp-43, ppfr-2, T22A3.6, clec-219, mvb-12, fbxb-55, ceh-7, unc-93, xpg-1, sre-28, F39E9.1,
B0524.2, helq-1, T10B11.8, ZK813.5, glc-4, bath-7, str-130, 21ur-10290, srh-243, txt-18, atm-1, C17E4.2, srt-62, F23H11.2, mlck-1, Y54G2A.27, btb-20, srw-20, Y57A10A.1, R07H5.9, Y39A3A.2, prx-1, ptr-6, mmad-1, nhr-234,
F17C11.4, F56A8.4, H03G16.6, agxt-1, F54E2.5, srh-41, C02F12.9, F19H6.5, abhd-5.1, F58F9.4, C56C10.7, ceh-33, clec-24, F54D12.9, C26B9.3, emb-27, F55B11.3, spe-8, puf-3, ssp-35, snf-2, ttx-7, T05D4.2, otub-2, srx-9,
dnj-15, T06D4.2, sre-16, K09H11.5, mig-15, exc-12, srbc-64, Y106G6H.13, Y38C1AA.6, ptp-3, rba-1, M199.2, mdt-21, del-8, ckb-2, gst-38, metl-13, C23G10.7, Y38A10A.11, W02H5.16, grl-15, F46G10.4, irld-64, acs-15, srv-27,
Y45F3A.5, fbxb-88, trpp-11, seld-1, F58G11.4, nspe-5, M04F3.2, ints-8, glct-2, ZK945.8, acr-14, skr-18, col-129, C56C10.9, eef-1A.1, Y73B6BL.28, col-91, srw-130, faah-1, F58B6.1, C47E12.11, acdh-12, Y51B9A.7, srxa-7, ugt-12,
mec-15, glo-3, mrpl-44, trf-2, fbxa-95, str-228, tbc-16, str-205, F55G7.5, his-15, let-19, B0393.5, C05B5.1, R11D1.3, fasn-1, scav-1, F59B1.10, F59C6.16, lgc-39, gip-2, rnf-1, bcf-1, F53C3.8, glb-26, F40F12.9,
lsm-1, tatn-1, hyl-2, str-208, F53H1.4, F07E5.7, srab-24, T18D3.5, str-138, F32D8.2, F57G9.3, lim-8, metl-2, ZK856.16, glo-4, ina-1, exp-1, Y54C5A.1, ttr-13, C17E4.19, fbxb-19, aip-1, Y37F4.5, capa-1, cisd-3.2,
decr-1.1, F29A7.6, D1025.1, F13G3.7, ifp-1, ZK563.7, kel-20, slcr-46.2, C37A5.5, F33H2.6, col-109, dld-1, T26C12.1, F44E2.10, ttbk-8.1, micu-3, mdt-18, ZK973.4, slc-25A37, Y37E3.19, F07G6.3, F55A12.6, ufm-1, irk-3, Y62E10A.19,
maco-1, Y40B1B.7, gcy-21, Y45G12C.10, unc-79, gld-3, inx-1, mcm-4, B0507.1, 21ur-14945, dnbp-1, tceb-3, slc-17.2, zip-4, dbd-13, Y54G9A.7, Y65B4BL.7, D1037.1, sec-5, angl-1, Y94A7B.11, gcy-14, icl-1, srz-61, eral-1,
hrpc-1, agl-1, let-805, frpr-6, C39E9.7, pbs-1, aps-3, mdt-1.2, W09C2.8, usp28, ZK228.10, nhr-104, F56D5.9, T09A12.1, lipl-5, ZK899.1, ets-10, irld-34, cyn-13, tag-344, mltn-12, Y40B10A.9, E02H9.6, Y8A9A.2, eri-5,
C47B2.2, C04F12.7, F19B2.7, T01C8.2, cdc-14, K01A6.8, str-180, srbc-51, nkcc-1, irld-63, W03G9.10, dbd-10, K10D11.7, F25H9.2, R02E4.1, R08A2.2, pitr-1, srj-22, idi-1, fbxb-65, rabr-2, srh-55, ccct-1, Y54F10AM.8, F49C12.7,
catp-4, Y37F4.2, C24A11.6, ctl-2, abi-1, cyp-31A2, Y54G11A.4, cyp-35C1, nssp-90, ZK355.8, warf-1, htp-3, smim-14, irld-66, K07G6.1, B0205.4, nxf-1, srj-24, gst-21, T27C5.12, F36A2.12, F39B2.5, ppk-1, tbc-9, C01G10.17,
sir-2.3, spp-18, aptf-3, inx-20, T13F2.2, Y54G2A.18, C47A4.1, C45E5.1, C24H12.4, sel-1, C16C8.21, popl-4, srh-286, F57B1.8, K09D9.3, Y116A8C.33, fbxo-11.2, pqbp-1.2, grd-16, fbxa-2, cey-3, Y56A3A.16, dma-1, C54G4.3, Y43D4A.2,
serr-1, C25A1.15, T23E1.2, ctbp-1, mau-8, lrch-1, rap-1, Y55B1BR.6, mys-4, sptf-3, ZK218.5, hpo-39, W02G9.10, F14F9.3, rps-14, B0035.15, Y47D3A.1, T24H10.1, src-1, mig-18, F45E12.5, npr-4, asp-18, srt-30, K12D12.5,
spe-48, tag-267, nspg-9, copa-1, F31B9.4, F58F9.6, cept-1, gur-5, B0416.4, clec-142, srab-13, srx-41, ZK666.2, C48B6.10, gtf-2H1, F41H10.9, Y40H7A.11, mrp-5, ugt-59, fut-5, klp-6, Y57G11B.2, F13E9.5, srz-54, M01B2.12,
C50E3.13, T05C12.11, glp-1, metl-6, cdh-10, tbb-1, semi-1, nep-24, F36D3.1, gpcp-1, B0524.4, spt-4, C17F4.11, srx-110, F28B3.10, gcy-35, dbd-11, srbc-36, vamp-7, cbd-1, scl-20, Y55F3BR.10, Y23H5B.3, col-55, C42D4.13,
srd-8, Y48E1B.8, pgp-10, C13A2.7, F43G6.10, ost-1, cye-1, W02D9.6, mspn-1, T05A7.7, frpr-19, Y116A8C.37, col-135, C16C8.17, ugt-60, Y75B12A.2, smg-5, C02F4.5, R05G9.1, rde-8, F10A3.16, irld-46, Y41G9A.10, W04A8.2, dpl-1,
nlp-46, R02F2.8, nhr-185, F56D6.8, ndx-1, scl-5, dnj-21, vps-41, fbxb-105, sri-33, hlh-32, ttr-47, T11G6.3, R02C2.1, mxl-1, srh-181, rbm-3.2, T16H12.13, srw-121, clc-11, intk-1, dod-23, C50F7.5, K05F1.8, del-1,
CE7X_3.2, clec-116, lron-1, ZK1320.9, srz-44, str-169, cpg-9, T08G3.7, F55G1.7, srbc-1, K04G2.10, F09G8.10, fcmt-1, Y8A9A.4, pak-2, ola-1, Y43F8A.2, Y97E10AR.3, F28G4.3, mab-5, srtx-1, srw-30, col-47, gtnt-15, C01B4.8,
F38E1.6, oac-15, mig-10, F28B3.1, capg-2, srg-51, Y54G11A.9, C49H3.16, K01G12.3, spe-46, C36B7.8, K09H9.9, imb-2, nars-1, W06A11.1, ZC239.6, dpy-21, sre-9, ugt-29, pcm-1, rhgf-1, osta-3, Y81G3A.1, nlp-76, D2030.12,
nep-4, grd-9, ssq-2, cest-2.3, cyp-35B2, set-31, F23C8.1, grd-15, srj-25, F48A9.2, mrps-34, C36H8.1, F26D11.13, pie-1, C54F6.12, F01D5.8, irld-51, W03H9.1, lgc-8, R03D7.15, ZK697.3, chpf-1, F13B12.1, cnc-6, srz-28,
F27C8.3, dpy-7, VB0395L.1, ugt-52, Y52D5A.1, H08J11.2, K09C4.7, mog-7, Y40B1A.2, rom-1, bed-3, F41G3.10, srh-217, M01H9.4, H41C03.2, sdz-26, K12G11.6, trx-3, ZK858.6, srlf-24, K09D9.11, Y108F1.1, rps-11, spt-5, chil-7,
Y2H9A.6, poml-1, T23G7.3, F26D2.13, nas-9, Y74C10AR.2, C06H5.13, ctf-4, sri-69, gtf-2H3, M03E7.2, spv-1, cest-1.1, T19E7.6, ssp-28, dli-1, F18G5.1, srh-102, Y102E9.5, nssp-24, T02E1.7, F10C1.1, jph-1, F22D6.15, fkh-8,
irg-1, F41H8.2, mfsd-13.1, frpr-1, F34D10.9, W02D3.12, droe-4, C18A11.6, srz-31, pcbd-1, nyn-1, F47H4.2, W05B10.4, zip-1, Y22D7AR.12, clec-151, C34F11.8, sre-35, C24H11.1, eri-9, srj-50, ptb-1, Y51A2B.16, str-6, F58F6.6,
F31C3.6, ceh-87, F49C12.2, C07H4.1, gly-6, M7.8, C29E4.10, tag-275, aprt-1, fbxb-6, F37B12.1, cyp-25A2, alh-9, C27C7.5, thoc-5, Y39B6A.27, F09C6.11, par-1, maea-1, M163.6, C46C2.2, cyp-25A3, F45F2.10, E01G6.2, F53F10.8,
fbxa-120, nhr-136, idh-1, hhat-2, lin-54, W06G6.11, C02E7.6, F57A10.4, ZK546.4, F56C4.4, lron-13, gld-2, clec-61, rtcb-1, T19C4.5, trpp-8, cwf-19L1, ZK1086.3, C31G12.3, srx-125, ndub-8, nlp-26, K02E2.8, parn-1, gst-26,
srz-19, rnp-3, fbxc-33, str-56, add-2, ZK697.14, pfd-1, ZK1086.2, fbxa-27, glam-5, F19B2.6, hpo-18, trpp-6, pqn-62, Y66D12A.7, nhr-128, W03C9.1, F18C5.10, srab-14, C10G8.8, ceh-14, chaf-1, nra-4, F10E9.10, C23H4.8,
F08D12.3, rpn-6.1, sma-5, F32G8.2, nas-23, str-254, C09E7.5, tpst-2, Y75D11A.3, Y45G5AL.1, fan-1, clec-48, W09H1.3, mrps-18C, acc-1, sqst-3, mrpl-9, T04F3.5, T28B8.4, prx-19, aass-1, Y38H6C.9, rab-6.1, Y37F4.1, Y43F8B.15,
sea-1, K07D4.6, srh-28, Y10G11A.1, btb-11, smg-9, T19H12.2, tars-1, glb-29, F14H8.8, F54D5.5, clec-209, Y22D7AL.7, C45G9.12, C05B5.5, cnnm-2, ZK1225.5, bus-18, ZK1320.7, rad-54.B, nuaf-7, ogt-1, egl-3, cdk-5, srw-4,
B0563.9, nhr-275, tsn-1, ecps-1, C17F4.7, flp-15, rpl-31, bath-40, F56A4.6, fbxa-167, T22F7.5, ari-1.1, egl-44, cyc-2.2, EGAP2.2, dao-5, B0250.8, Y71A12B.3, C24D10.4, Y50D4B.7, slc-5A12, unc-115, F14H3.6, spd-3, F59B1.6,
Y53G8AR.6, srw-40, C37C3.1, trd-1, H20J04.6, Y39B6A.13, ZK930.6, R09A8.1, srlf-36, T01D1.7, T02G5.4, glf-1, ceh-81, fbxa-65, F15D4.6, Y71G12B.35, abhd-12, asd-1, lido-18, Y105C5B.17, srh-177, W04A4.2, drl-1, BAH-4, ceh-83,
fbxa-171, pdi-6, M199.7, hpo-19, srx-45, F23C8.12, spp-3, F44E5.3, folt-2, spas-1, frpr-16, R07B7.6, rif-1.1, dhs-14, Y54G2A.73, srd-54, C24H12.10, Y67D8C.9, nstp-2, ZK354.7, idpp-6, Y41C4A.8, H28G03.2, dig-1, C16C8.16,
cert-1, har-1, mnk-1, Y23H5B.8, tftc-5, srsx-9, F45D3.4, pdxk-1, gpaa-1, pgp-12, C04E6.7, linc-4, lys-10, F19G12.11, ZK666.8, C49F8.1, str-71, Y119C1B.1, ndg-4, phy-3, arl-5, C06E1.9, W02H3.3, acr-6, alh-10,
C09B8.4, ints-5, pigm-1, K09G1.1, tmem-231, sir-2.4, acl-11, jmjd-3.2, rec-8, F26F2.8, srh-71, Y81B9A.2, mec-9, ttr-8, srg-25, cfp-1, marc-2, F53B1.2, spp-19, gpla-1, C17H12.11, blos-2, F52E4.5, C29H12.6, bbs-9,
mcm-7, C04B4.5, ZK1127.13, M03D4.4, dlat-1, gnrr-5, nuo-6, che-1, M162.15, srsx-35, flp-18, F52H2.1, rpb-8, spp-21, F54H12.4, tag-296, F42G2.2, T28C12.2, nhr-62, swt-6, nol-56, Y39B6A.3, str-198, set-6, C34F6.12,
nhr-267, K03A11.1, C29A12.22, gei-1, lin-13, C38C6.3, coh-3, drd-10, mttu-1, sas-7, C48E7.1, F17H10.2, fbxa-38, cdk-7, srg-55, B0393.7, Y39B6A.18, flor-1, oma-2, fbxa-139, F35E2.5, ZK1127.3, F48G7.7, C03B1.6, ercc-1,
F28B1.2, oig-8, stg-2, C29F3.3, srw-55, Y43F8C.6, M110.10, Y87G2A.18, Y6D1A.1, rnp-6, fbxa-39, F49C12.12, nlp-53, C27D9.1, T13G4.7, eppl-1, srj-7, T25B2.3, C03B1.2, cec-7, zeel-1, hmg-20, nhr-15, ltah-1.1, ZK792.7,
miro-2, F16B4.6, ZC196.3, gpx-7, T24D5.4, nmy-2, wdr-54, sar-1, F36D3.4, Y43F8C.18, lido-6, spe-39, C18H2.5, clec-221, spe-42, lov-1, Y116F11A.1, acy-2, T20B5.2, clec-11, mob-4, srw-117, C35C5.9, T24C4.3, C05A9.2,
E03H12.4, cest-28, K08D8.6, R13H4.2, clec-88, C32F10.8, clec-247, lim-4, Y43D4A.1, K08C9.2, mec-18, szy-5, tre-2, C39H7.4, C09F5.3, atz-1, clec-36, C33E10.5, C06A8.6, lgc-27, F23H12.3, rpl-13, Y19D10A.5, D2007.2, F54D1.1,
W04A8.1, teg-1, F08F8.10, Y105E8A.21, Y81B9A.3, sqv-8, sqv-5, rad-50, K02D10.8, srlf-26, D1081.12, eif-6, nipi-3, C30H6.5, M03F8.6, C25A6.1, mrps-11, Y57E12AL.2, Y73B3A.10, Y22D7AL.4, math-1, C29E4.12, citk-1, C43F9.4, sri-46,
aap-1, lgc-5, mce-1, F02H6.3, skpo-1, C30B5.2, glh-2, F53H2.1, rars-1, Y54G2A.38, dpy-20, ZK1248.5, ssna-1, heh-1, ZK1307.9, chil-23, cit-1.2, asp-3, ZK688.1, srh-257, C34F6.7, srh-100, tpp-2, Y45F10A.7, nhr-184,
gskl-2, irld-20, M02D8.2, coq-4, C15H9.2, sgca-1, R03C1.1, prg-1, nhr-254, mrpl-41, F44D12.10, hrpa-2, C05C12.5, F37A4.6, arrd-19, C38D9.2, caap-1, srh-215, phf-33, vps-8, F18E3.11, nck-1, F59A7.5, srd-41, asb-2,
dbd-19, ZC449.4, F09C12.8, sec-15, F35H10.6, sqv-1, Y95D11A.1, nhr-108, F07C6.3, Y32H12A.7, snx-3, aqp-12, E03H12.7, nep-14, Y26D4A.5, F16G10.3, pqn-94, ZK1320.3, snpc-1.4, set-15, C55A1.15, cyk-7, srg-53, itr-1, eif-3.E,
praf-3, dyf-13, nep-6, T26A8.4, ZK896.4, snf-7, pbs-2, F21C10.10, mpst-2, atx-3, PDB1.1, cyp-33C7, F18A1.7, slc-17.9, R06C7.6, F47G9.4, try-5, R05D3.8, Y47D7A.15, Y60A3A.23, bli-6, F35B3.1, C16D6.1, pxmp-4, grd-14,
T25E4.2, H43I07.1, ctl-3, F29B9.7, C05D12.2, nfx-1, F20G2.3, F09C6.14, sra-6, R04D3.3, AH9.3, nspe-6, col-106, scav-6, Y39B6A.25, nhr-195, C40A11.4, glrx-21, C05C12.1, rme-4, H12I19.116, him-6, rcd-1, nas-10, slc-36.1,
Y47H9C.1, srbc-30, F37C4.7, clec-60, F58D5.3, K09C4.5, ears-2, T26C12.2, dct-14, mboa-2, EEED8.3, F47B8.4, phat-7, hic-1, D1086.19, kmo-2, gpd-1, C14E2.11, Y80D4G.1, farl-11, dhfr-1, R12E2.13, ebp-1, R08D7.5, F56H11.6,
Y105C5A.9, Y75B12B.11, C35E7.4, C26E1.2, irld-5, clec-245, T28A11.19, Y57G11A.4, F41B4.1, dao-4, acl-9, snf-12, bre-5, catp-6, rol-6, dlc-3, C47E12.2, Y75B8A.31, spcs-2, ril-1, mpz-1, vps-11, glrx-3, fkb-4, T22F7.4,
C10A4.9, srh-292, W04E12.9, sydn-1, R09E10.2, sfxn-2, srg-9, dhs-21, fbxb-81, bus-5, ZC449.5, nhr-66, acox-1.5, K08F4.3, dur-1, syx-7, T06G6.4, Y57G11C.5, F09G2.1, Y110A7A.21, gtnt-52, srd-13, nas-39, T09A5.4, C34E11.7,
lpd-8, cpn-1, Y57G11C.48, srh-301, srab-17, ints-3, C53C11.2, twk-31, fbxb-45, nhr-194, kat-1, W06E11.1, T03G11.10, F26A10.2, natc-2, C41G7.8, srg-59, col-90, nas-28, T08G5.2, let-504, F52E10.4, C17F4.2, Y18D10A.2, hcp-2,
art-1, Y60C6A.1, C47G2.3, ooc-3, asm-2, F42D1.4, Y42H9AR.2, toca-1, str-221, srd-51, F55C9.3, ZK816.1, W08G11.3, dnj-18, clec-129, dbd-16, srx-87, srt-48, srgp-1, F37B4.10, trak-1, srt-38, F47G4.5, sep-1, C24A3.9,
sbt-1, ZC262.5, F58F9.10, zfyv-19, Y57A10A.31, F59A1.13, sms-5, F46B6.10, ttr-42, C04G6.4, pole-3, snpc-1.3, zipt-7.1, ZK1307.4, zig-1, pqn-89, F46B3.1, Y79H2A.3, F26A1.6, Y38H6C.21, cutl-10, Y82E9BR.2, Y47H9C.12, acr-15, mpc-2,
srh-15, C45G9.11, unc-34, ctdh-1, mdt-15, T10H10.2, cec-1, K07E3.1, F23D12.8, ndua-12, tba-6, far-8, adk-1, vab-7, K07H8.12, ceh-38, amt-4, C33D9.3, F26D11.2, asp-19, cept-2, cpg-20, nhr-255, F40E12.1, nssp-74,
srh-8, F14D2.15, K10D3.6, glr-4, Y22D7AR.6, paic-1, srz-75, clec-149, Y24F12A.1, T02H6.3, srv-19, tmd-2, ZC449.8, C53B7.2, nfya-1, F53C11.5, T20F10.2, bath-1, B0563.1, T20F5.7, ZK896.1, col-45, srh-304, F59A2.2, rtfo-1,
scd-1, Y23H5B.2, C40A11.3, vps-20, Y54E10BR.2, Y17G7B.8, hadb-1, kynu-1, R09A8.2, syx-4, dnj-9, mac-1, hrpk-1, let-268, pgl-1, C37E2.3, F09F9.1, F01D5.5, ccdc-12, H10D18.1, hrpu-2, pals-32, emc-2, him-18, ZK993.2,
elo-7, ZC13.2, C06G1.1, nhr-221, T10B11.5, jmjd-2, snu-66, unc-68, F10G7.9, pitr-3, ZK1236.9, marc-1, cps-6, Y18H1A.15, C09F12.3, ZK1010.6, col-12, aexr-2, ugt-26, dop-4, fbxb-67, srt-74, T21G5.1, Y67H2A.10, ccch-2,
C04B4.6, nlp-39, srw-1, bckd-1A, pbs-3, F07H5.13, pri-2, C54D10.9, C05C8.7, M01B2.8, W04B5.6, F36A4.2, rps-13, K08D9.9, F55H12.3, F35H12.6, nlp-30, F18A1.1, frpr-12, F54F7.9, K05C4.2, rps-15A, pgl-3, srbc-43, W06G6.10,
Y65B4BL.3, srx-98, C03B1.14, K09C6.1, clec-104, F55G11.2, sluh-7, inx-12, C06B3.6, F26F2.2, ssb-1, F35C11.2, F22B5.5, algn-10, gpx-8, C05E11.6, srx-88, Y40C7B.5, str-155, ndua-7, lpr-3, nhr-127, set-8, iglr-1, srf-2,
mihp-2, pfd-3, K08C7.4, exc-7, nhr-280, cln-3.2, ima-2, R08B4.3, B0379.7, C08F1.8, dpf-4, vmo-1, irld-10, dys-1, T21H3.1, txdc-17, hmr-1, fbxa-184, T16G1.9, dib-1, hda-6, F58D5.9, sri-15, vha-16, vav-1,
Y39A1A.20, T16G12.10, lgc-19, nhr-113, F49B2.7, marc-5, F40H3.1, utp-11, dlat-2, cdr-2, rund-1, ZK1055.2, lin-38, C17H12.6, col-99, msp-45, F53G12.8, nas-1, R05G9R.1, nhr-282, B0222.5, mrck-1, Y51H7C.1, B0454.8, W04G5.5,
rab-33, T08B6.4, nhx-9, C50H2.7, cyp-25A6, ZK899.6, F18E9.3, math-47, Y57G7A.1, R07A4.3, Y49G5A.1, D1007.9, ule-2, D1086.1, pqn-25, rab-18, nspg-4, aagr-3, F42A8.1, set-5, pdha-1, Y105E8B.11, F44G4.3, F31E3.12, nssp-30,
tax-4, Y61A9LA.10, sre-13, hcp-3, clc-10, F53H4.6, ZK673.1, Y116A8C.465, fbxa-73, gfi-3, odr-4, gcy-28, amt-1, mrps-15, T13F3.6, sru-23, T05F1.5, F35C5.1, trap-2, sdz-4, her-1, irld-30, C06C3.3, ZK1098.11, nep-1,
fbxa-69, wrt-2, zyg-9, fbxa-125, col-76, inx-5, pxn-2, unc-85, F26F4.5, C14A4.7, vps-18, clec-227, srw-48, pen-2, npr-30, R06B10.2, nssp-66, F19B6.1, Y43F8B.18, sacy-1, anoh-1, sac-2, ZK328.6, Y76B12C.3, snf-8,
W08A12.2, scl-26, slfl-3, moc-2, F22E5.11, poml-2, C31H2.14, W10C8.6, F11D11.6, Y46G5A.20, C16C8.8, del-4, mef-2, Y47G6A.18, sumv-2, irld-45, F48A9.1, hst-2, F59A6.4, M04C9.4, spe-17, B0507.3, F35A5.5, C03H5.7, dbd-3,
clec-8, mys-1, szy-20, tat-5, F10G2.7, T08B6.9, tos-1, pdfr-1, C18D1.2, Y105C5B.1418, F53G2.2, gda-2, nol-9, ddp-1, uba-1, pold-1, Y41C4A.22, Y53F4B.36, oac-17, pas-6, mir-8199, gadr-6, ZC581.3, cbn-1, pcp-4,
col-150, tex-2, clc-13, Y4C6B.3, T07F10.3, Y6G8.14, T28A8.4, F25B3.2, oatr-1, ZK1055.3, Y41C4A.9, F35C8.9, R04B5.6, acs-4, vps-32.1, stam-1, T04B2.8, nipi-4, scav-3, mrt-1, rsp-2, R52.4, lmd-2, prdm-14, C49A9.5

Transcription factor: cfi-1 (AT-rich interactive domain-containing protein cfi-1)
